Set: VISCUS (part 1 of 3)
Species: Homo sapiens
Database: Enrichr library TISSUES Curated 2025
Set type: genes or proteins expressed in a tissue or cell type
Resource: https://tissues.jensenlab.org/Search

Genes (7718):
P3H1, TADA2B, TM2D3, SERPIND1, KCNH6, C1S, ATPAF2, ZHX1, COLEC11, MROH7, FLNC, UBXN4, IKZF3, FBXL13, SMIM29, IGFALS, SLC7A1, NAMPT, UBXN2A, SLC5A6, CDX2, MAP3K10, ALG5, H1-2, RRP8,
EPHB4, PHYH, HSPB1, NCEH1, TRIM28, CIC, SLC35A1, ZNF365, ZNF598, GLE1, GCG, SCAF4, ZNF555, DENND4C, TAF7, SLC5A9, F7, MTHFR, DEPDC1B, SAA2, NDRG2, SLC25A15, SEPTIN5, MARCHF5, KY,
TRADD, ETV1, CYTL1, FNDC3B, BNIP2, RPS13, BLCAP, RBM5, METTL18, LGMN, DPYS, FN1, STRIP2, POLR1F, COA5, GPATCH2L, CAPRIN1, HIP1R, FGFBP1, GKN1, HEPH, LMAN1, DNTTIP2, CANT1, CDCA7,
USP38, PLEKHO1, FTH1, SUPT5H, TAC1, NEUROG3, SAP30L, MUCL3, APOD, SLC2A9, LIN52, MUC12, GCLM, HBZ, SLF2, SH3GLB1, MMP19, SCEL, PTPN23, RPL15, IRS1, CLUH, SLC22A16, ASB9, SLCO1B3,
SIGIRR, SET, HMGB1, POFUT1, GZMK, INTS13, GNA14, NCOA3, RNF40, FOXJ3, ALKBH5, KATNAL1, CDC42BPA, SALL2, SNRPA, KDM4C, OPA3, GLT8D1, NUBP2, HRNR, HMG20A, PLXDC2, PGBD1, EIF6, VWA1,
FAM217B, LLPH, HOXB6, BOLA1, FOXRED1, NUFIP1, PEX5, NSRP1, VMP1, CTAGE1, CLEC14A, EIF3J, CRK, SGCA, ZSCAN26, CA2, TRIM47, APOF, ZNF789, KRT18, PSMA7, ATP6AP2, HS1BP3, FAM114A1, SLC23A1,
MBL2, AASDH, TXNL4A, MTERF4, MAP3K11, AP1M1, CYP4F2, SURF2, TJAP1, AADAT, TNFAIP6, MBOAT7, SNX27, CADM2, SIRT1, ITFG1, FXR2, AK3, SLC25A36, RPS6KA3, PSMA4, NDRG4, DGCR6L, SEC14L2, NENF,
KANK3, CMTM5, COPS4, PARP6, SAV1, PLBD2, SLC35E3, BBS4, ZNF195, CSNK1G2, DDAH1, HRC, TSHZ1, ISOC2, HECW2, PLK1, SLC44A2, WDR44, PSMA2, KMT2B, FGF19, MVB12B, SPAG9, DUSP22, MAP4K4,
CEACAM1, FERMT1, ZHX2, DIO3, CLASP1, PIN4, JAK1, BACE1, C1QB, CHCHD10, ITIH3, AOX1, HS3ST3B1, EXOG, OIT3, LRRC47, TIPE2, ORMDL3, CEL, NDUFA2, ZFYVE28, CTDSP2, ZMYND10, SLC15A2, RPS11,
APOB, LSAMP, ATP5ME, TNIP1, PSPC1, DNAH6, VSIR, MAP2K4, NEK10, KPNB1, PODN, FMNL3, STAB2, SLCO3A1, MRPL48, PGA4, VEGFC, CATSPERZ, SLC6A19, SAP30BP, CXADR, TNIP2, HEG1, B3GNT2, KIAA1549,
TBL1X, IGF2R, VNN2, TPT1, DEPP1, RPS17, BAHD1, FASN, TFCP2, PROX1, PITPNA, CLTRN, DNM2, PMPCB, AGPAT2, WSCD1, ACSM5, CYTH4, ZNF621, ACBD4, POTEF, SHE, PTPRJ, TNS2, PLEKHA3,
INSL5, HNRNPA3, LIME1, EFEMP1, WFDC2, LTF, RNF34, VTN, SEC16A, TMEM107, PDHX, MON2, RBM15B, EIF1B, PIM3, ATP6V1E1, RPS6, SEPTIN8, CKMT1A, MECP2, AFAP1, SRP19, MTIF2, TMEM86A, RGS5,
NOB1, SLC35A4, CPEB4, YWHAZ, MTFR2, EGFR, AIMP1, NRXN3, ZCCHC10, SIAE, FOXK1, CERS4, BLOC1S3, CLDN4, PRKAR1A, DCTN5, POLR3E, PRUNE2, SMTN, GGPS1, PSMD4, TDO2, ADRA1A, GTF2IRD2B, DAGLB,
MAP2K1, H4C15, C1RL, HAVCR1, CALML4, ANKLE2, TBC1D14, MSRB2, MEF2B, P2RY2, ARTN, TOR1A, SH3KBP1, HMGN1, ABCC6, TGOLN2, PEX13, EMB, CEACAM20, ACSM2B, SH3BP1, RPLP0, WDFY3, SREBF1, FIGNL1,
IL6ST, KRI1, GART, LCP2, SNAPC5, LECT2, RABAC1, CHST13, DHX32, SMG8, HMGCS2, CFH, ABCA2, DPYSL5, NDUFA13, SHANK3, WSB1, LAMP1, LARP6, STS, PPP1R14A, WARS2, LRSAM1, SBF1, TIMP3,
RPL8, XRN2, CD2BP2, TTC28, MRPS34, TRIM41, LXN, DHRS4L2, GUCY1A1, DHDH, PHB2, HCAR2, KHDRBS2, PARD3B, PTPN2, SEC14L3, PGM5, ZNF670, ZNF318, BLK, CLEC17A, PTGER3, PSD4, ARHGAP18, SAMM50,
CCL19, SNX21, FYCO1, MAP7, P2RX5, PPARD, PLA2G6, TRIM65, MICALL1, EIF4A1, EHD2, FBN2, MKLN1, PCDHGA5, SCNN1G, SELENOH, RPL6, CDC42EP4, HAUS7, DOLK, SERPINF1, TMF1, PLEK, B2M, TCEAL9,
DYSF, TNPO1, TMEM60, ACACA, FHIP1B, HPS4, MKRN1, BAD, NAALADL2, DYNC2H1, ADI1, YBX3, MATR3, BLOC1S5, RAB8A, MRPL11, GPX4, RPP14, RARRES2, DEPDC4, TRAFD1, TRIM33, ACADS, TMEM174, ZNF761,
ABCA1, ATOX1, AGTRAP, ATAD2, ADRM1, DNAJB6, ALKBH1, HMOX2, USP39, OTUD7B, PDXP, MYL4, CDK5RAP3, FSCN1, DNAJC22, OCLN, QPRT, ACSL1, LSM14A, TMC8, XAB2, PFDN2, SNX16, CLDN19, MTMR11,
NIBAN2, LYZ, IRS4, MRTFA, ESRP2, ABCC10, PTEN, FOXF1, STK11, STK11IP, MNDA, CYP4V2, APOE, TLE3, BTN2A1, TBC1D24, ANKS1A, RNF13, ZDHHC9, ATRAID, HSPA14, BPGM, ACACB, MED13, TFG,
CFAP45, IL12RB1, RPP21, NXPE4, ETHE1, EIF3L, FKBP10, CTBP2, CD38, MOB2, ALDH5A1, CCNA1, MAVS, GOLGA2, DAG1, CSF1, GPATCH8, RNF115, SCAF11, ACTR1B, PTRHD1, CLTA, MARCKS, MYO15B, DPEP1,
ZNF213, RNF5, QRICH1, DEFA6, KIF1A, QTRT1, A1BG, STK40, ZNF618, EIF4EBP1, FDX2, RMND1, SSBP3, SCLY, NDUFB11, HDHD3, THNSL2, U2SURP, SQOR, NECAB3, MUSK, GHR, TRAF1, PRCP, KIF20B,
BCL6, CCDC22, PKN1, SLC25A20, MTUS1, RPL27, SHISA4, FKBP9, MCCD1, HNRNPH3, SENP1, CPA2, TREX1, SNTA1, SEC61B, FABP2, GPR107, USO1, SNCG, PDS5B, SLC5A2, TOP2B, PLEKHH3, ERLIN1, NR0B2,
TINAG, EMP2, C1GALT1, PTHLH, MAP3K8, OS9, OXSR1, LRRN4, SLC25A1, MRGPRD, H2BC12, GRAMD2B, ABHD4, RAD50, CDX1, CDK5RAP2, SLC2A4, PLS1, TOMM22, CYP1A1, CCL22, HP1BP3, HEBP2, ZNF740, PCGF2,
NAIF1, APOC1, HIVEP1, IDI1, FXR1, SACK1D, LIMS2, LFNG, FZD5, RHOT2, CDYL, MXRA8, GLUL, SMG9, PPT2, ZNF212, HMGA1, TMEM184C, YPEL3, SMARCA2, COL6A2, IRAK2, NLRX1, LYPLA2, GLTPD2,
ACMSD, RHEX, SMTNL2, NAGS, PTPN3, CYP4X1, NUDT6, CCL16, CASD1, UBE2Z, PRSS22, SLAIN2, GYS1, MYLK4, MYH10, TAGLN2, TRERF1, SENP7, TMIGD1, TMEM106A, SDF4, ACP5, UBE2O, EIF2B5, NIF3L1,
MAP4K2, EIF2S2, RBP7, WDR74, ERBB2, CCT6A, KCTD5, EIF4A2, OGFOD2, COX7A2, PRMT7, ST6GALNAC6, KCTD20, UBE2T, IGFBP2, GMNN, ENTPD1, HSF1, IL18, PATJ, PEA15, STK4, SERPINH1, SNX17, KMT5B,
SLC35D1, PAX9, RBBP6, MRFAP1L1, BGN, INO80B, GTPBP4, MSX2, TNNC2, MLF1, LCOR, MGST1, PRR14, AOAH, MYL12A, GNL1, NAGK, DNPEP, FLVCR2, SUPT6H, UGT2B17, FCGRT, USP48, TTC5, DHX29,
CDCP1, RANBP10, H1-0, NEXN, RETSAT, HCST, PLCD4, TMEM35B, TFDP2, UFL1, SRPX, NDUFB10, TMPRSS9, API5, GRWD1, PIP4P2, GLIPR1, SNX10, SLC29A1, SULT1A3, GNAI2, FPGT, NAA16, TRIM45, AMPD2,
ANKRD10, ATL3, CMTM8, LARP1B, WDR7, TRAPPC8, AKR1C2, PRKAR2B, NFATC4, SMC1A, PPP1R9B, SNRPC, ILK, TLCD5, SNRNP25, FXYD3, COPE, DERA, WASHC2A, ANGPTL3, SASH1, TUFM, AUH, SSH2, HEXB,
BAIAP3, TRIAP1, MALL, GIPC1, PTPRCAP, SLC6A13, MT1E, TMED5, ITGAD, PKLR, LOC102723996, H2AC11, PEX14, MTHFD1, GGCT, UBIAD1, TYK2, SMARCC1, CPE, TMPRSS11A, APOA5, UNC93B1, SH3D19, CTSE, HELQ,
SLC35B2, TERF2IP, VRK3, GRN, HEXA, DUS1L, TBC1D5, DPH2, GPR55, CD55, ZDHHC4, ANGPT1, PIPOX, SLC17A2, ARF6, USP47, HMCN2, MRPL38, PMM2, TMX4, CAMKK1, ARHGEF26, AOC3, SPATS2, TMEM185B,
ADAM10, PSMC4, ZNF579, UNK, SERBP1, DHTKD1, RRAS, ORM2, CPSF7, ESRRA, HSPB6, PURB, MTMR1, ERCC3, SHMT2, FAM241B, FLRT2, CD164, LETM1, LGR4, PIKFYVE, HEATR3, TNFSF14, SLC60A1, AK5,
FBXO4, PDCD4, CCT5, TNXB, PBXIP1, GRAP2, P2RX7, AKT1S1, WDR48, ASMTL, HSD11B2, ABCC1, COA4, ANLN, NACA, MAN1C1, TPGS2, SNTB1, EGLN3, BCLAF3, PZP, TACC1, SEC24C, UFC1, KYAT3,
CARHSP1, SAXO6, SLC9A7, IL1R1, TSFM, EFHD2, PREB, CEACAM7, PAQR5, SELENOS, PDIA6, FARS2, RNF213, ARHGEF10, ZZEF1, MAP3K2, NQO1, ICE1, PYM1, TSPAN12, HTR2B, FAM234A, NR3C1, JPT1, TUBAL3,
GPLD1, PDE2A, MGAM, MARCO, CRTC2, POLR2A, PPP2R5A, LMNB2, LNX2, DHX58, RHBDF2, DPP4, ARAF, TBC1D17, CREM, PUS7L, GAPDH, PEAR1, COL4A5, OSBPL8, ARHGAP29, CCDC14, EPS15, NUP153, CCBE1,
CAMSAP1, SPECC1, OBSCN, ITPR3, MAGT1, GLOD4, PARP10, SULT1A4, MFAP5, BRD9, HGD, SLC35F2, LBP, DDX55, ALKBH6, TRAK1, GRAMD1C, ZBTB1, IL4I1, ALPK1, MFAP1, CNN3, MYL1, SCO2, BASP1,
CD5L, FAAH2, CPT1C, CDH6, TBX5, INTS3, TNNI1, RAPGEF1, PIAS1, DCP1A, IGSF11, SERPINB6, CBX4, USP32, SNTB2, MYO1E, CCDC51, SIRT7, GRSF1, SOD1, ATL2, NDUFV3, TNFRSF11A, KGD4, PPP4R3A,
RND3, STIM2, ZNF777, BMS1, FAM53C, RFESD, RPS27, CABIN1, LEMD3, SPPL3, ECI1, CCDC85C, GLO1, ARL8A, TRIM2, GLP1R, ARHGAP21, IFIT5, TSPAN2, TWF2, BHMT, FBXO9, SSX4B, KRT9, PTMA,
INTS11, PTPRN, EVI2A, VSIG1, PHRF1, PLEKHA7, TJP2, NQO2, CAPZA1, MARCHF4, AGMO, TNFAIP3, PABPN1, NSF, SNX29, LRRK2, MYH9, FAT1, ADRA2C, LAMTOR3, VPS8, ZSCAN18, VIPAS39, LRRC17, C4BPB,
TSEN2, NPC1L1, PIK3R5, GFRA2, POT1, NUP37, EDEM3, CLASP2, DDX27, ANP32E, F9, STAB1, GMIP, ACO2, TMPO, PLPPR3, RAB24, CLASRP, PLEKHM1, ZNF106, NSMCE3, ERCC8, IFI27L2, FAM169A, NAV2,
ABCD3, SLC25A18, SLC35F6, RBBP7, MEA1, PLA2G2A, ZPR1, RASAL2, STAG2, CIRSR, ATP5F1B, DBN1, TRIM24, ECE1, SULT1A1, P3H4, KRT33B, KDM1A, SPCS2, ARPC5L, MRPS6, LBR, PTER, MAGEA4, PTPRA,
LMBR1, AHR, CD163, PLD3, PLPP6, NAGA, CASZ1, PXDN, NSD2, CNOT12, SIPA1L1, BAAT, RPN2, ZFR, FKBP4, TSNAX, TAPBP, SACK1H, TOMM70, BRD8, PSME3IP1, SLC51B, ALYREF, FKBP2, SRCIN1,
SRC, AKT1, SMUG1, PHACTR2, IFFO2, SGPP1, TSC22D3, CPTP, CENPN, AGAP1, SCAF8, SCCPDH, AQP2, IL36A, USB1, WSCD2, ATXN2, GPN3, ERGIC1, HDLBP, CDC42EP1, WNK4, NUP58, SDC1, DPP3,
OTC, PRKG2, PPP2R1A, ADAMTS5, EGLN1, A1CF, ACY1, RTN4, CLCF1, SPECC1L, NKTR, RNF11, PRPSAP1, LRCH1, LIPF, FLG, AQR, RNF19B, RAI14, CNIH2, NUDT2, PAPLN, DYRK1B, MAPKAPK5, TRIP6,
HYOU1, ANO6, DPY19L4, SLC35A5, PREX1, MIURF, AP1S1, TMEM119, TPI1, UMOD, PLXNA2, RGS18, COL5A3, CRNN, CUL1, CHST15, OPTN, SNX24, CD300LF, CREG1, STK32A, KLC4, CEP104, TNS3, PYROXD1,
SAA4, STK17B, CHCHD4, PRKAB1, ZNF562, PGM3, NOC2L, APOL4, CARMIL1, RASIP1, CD274, SERTAD4, MBTPS1, HBQ1, GPATCH1, SLC17A3, PCDH12, ABHD12, RAB6C, C3, DLK1, TIGIT, STAMBPL1, PPP1R3B, PPP2R2A,
SIGLEC15, KLHL7, BEST2, GON7, SOX5, DAPK1, TBC1D15, ABCF1, SLC39A14, TMEM163, TMEM187, DUS3L, MYDGF, MTR, CHAMP1, CA5B, CASKIN2, HPS5, KLB, UBA52, UNC5CL, NR5A1, UBE2I, EDN2, TTPAL,
PGAP2, LAG3, LRRC2, ANKS1B, HOXD8, KAT2A, DEPTOR, ZC3H11A, CLCN5, CTBP1, PTGES, UTP18, SLC44A4, TSPAN33, ARID4B, PNCK, GSR, RNF130, PPP1R1A, WDR72, GDI2, NUDT13, EIF4G3, SIGLEC7, DUT,
TFPT, BDH1, CACTIN, FGF1, SLC7A13, GFPT1, SAR1B, MED15, GREM2, EML4, SPG11, RBP1, FNBP1, KYNU, REG4, NPC1, ATP5F1C, CLRN3, POU2F2, RTKN, LRRC41, ANXA11, PPP1R14D, NR3C2, BZW1,
KCTD3, PARK7, ABLIM1, PCM1, PEX3, TBX6, TBCD, EIF2AK3, SRD5A1, CD19, CHMP2A, TRUB1, KLHL24, SYNPO2, PJA2, TMEM138, CCRL2, APOH, CHRFAM7A, NECTIN1, MLF2, HLA-DRB5, ZNF160, B3GNT3, RPL26,
ITIH4, LMO7, RBM3, SLC60A2, HSD17B2, ZNF566, CPA1, MINDY4, APBB2, HPCAL1, LACC1, MED20, CORO7-PAM16, LARP1, RABEP2, KCNJ16, PLK2, COPS6, MTFR1, ERH, CAMK2D, YPEL5, GPKOW, ASPM, ANKHD1,
TSC22D1, KATNBL1, SQLE, RASD1, SMPDL3A, SYNJ2, CCL3L1, ENTREP3, ECHS1, PLTP, KIFC2, TMPRSS4, CSRP1, ZNF438, CXCL16, ACTN1, PDIA3, PWP1, ANXA4, TSC2, POLR1A, KLC3, RHCG, DYNC2LI1, ALPL,
NHERF1, B4GALT1, MFF, QSOX2, SUSD2, RPL22L1, RALGPS1, VIPR1, SNX8, TOR1AIP2, SWT1, NAA35, RRP7A, LRPAP1, AFM, COL14A1, ASF1A, ARFIP2, FAHD1, BCR, COL8A2, ZNF503, SIRT3, MYO1G, ZC3H13,
DGUOK, GNG12, ADH1A, DNAAF3, BRD1, GCM1, SASH3, A2M, TRIM68, UPK3B, ZFAND1, TMEM80, AGL, SLC50A1, PIK3AP1, KCNK3, ERCC6, DEFA3, CDH13, BRD3, NUSAP1, LILRB2, DDA1, LDLR, ISCU,
TTF1, ERG28, ITPRID2, CCDC127, KLHDC9, EEF1A1, SIVA1, ADAP1, ARHGEF7, SMIM30, KAT7, FAM50A, RBFOX2, ERO1A, COQ7, BBOX1, SLC43A1, PHF20L1, CYB561A3, RAB9A, ANO9, PSMA5, DDIT4, ATP5PD, MNT,
LMLN, ACTR3B, ADAMTS13, CDC42EP3, GPRC5C, PXMP2, SDHC, ZDHHC3, GK5, TPBG, RGS2, MELTF, ATXN7L3, ADH7, GIMAP8, HNF1B, LIMCH1, PCBD2, TBC1D25, PPARGC1A, GDI1, TLE4, FOXA2, DPCD, PANK2,
CLU, SEMA4D, MED18, ORMDL2, LMO2, INPP5B, SEMA4B, COL4A6, RBM41, TNFRSF10B, P2RY4, AHCYL1, SLC66A1, IL37, SPRED3, CHDH, TIRAP, PSMC5, CCNK, FAM161A, SLC26A1, USP40, RAP1GAP, TRAT1, RAD52,
ZFP36L2, PANK4, SYNCRIP, ASB13, CD46, LRIG3, PDCD6, CAMSAP3, HLA-DRA, CCDC102A, CLDN8, NGFR, LNPK, DNALI1, SDCBP, ICOSLG, ITM2A, TKFC, LUC7L2, OCRL, H3C13, RAB11FIP1, RPL36, NUP85, CSDE1,
OPLAH, SLC25A47, MFSD11, CLCN3, S100A11, LAP3, ARMCX1, EGF, STUB1, KAT5, STC2, TBC1D1, HOXB7, MAN2B2, CYP1A2, SLC25A31, DDOST, CNDP2, BPTF, IDH1, PDCD5, BSCL2, MYSM1, MRPS7, SRSF11,
TMEM150C, UNC119B, ANXA1, LAMTOR5, CYP2A7, PGM2, CAVIN1, ASPHD1, BRWD1, SUGP2, PLXNB1, OXA1L, CD69, ATP1A4, SLC2A10, ANKZF1, PABPC4, PRDX4, SRSF4, DIS3L, SCARB2, EIPR1, TBC1D10B, L3MBTL3, MAGI3,
SMN1, NECAP2, RDH13, GEMIN5, UBC, REXO4, SEL1L, CLEC2A, PABIR1, H1-4, RASGRP2, PAXIP1, CREBBP, RER1, GNPDA2, FOXP4, TTI2, LCN2, MOSPD3, PVR, ETV7, METTL22, GATAD2B, DPYSL2, HELZ2,
SLC61A1, SH2D3C, LRTM1, MRGBP, CGGBP1, TRIB3, NME7, TXLNA, MACROH2A1, NME5, FNBP1L, SAMHD1, SLC17A5, MRPS27, FUZ, NPPB, PARN, WAPL, BCAM, TCF19, GCSH, PKNOX2, SCML2, RALGAPA1, SENP6,
TAOK2, CPPED1, RBMXL1, MICAL1, PSG11, RPL3, SLAMF7, LMF2, ADCY10, TLR3, FBXO38, EIF3G, SEC24D, PSMD6, TOM1L1, ALDOB, DLST, ADH6, GOLT1A, CD163L1, RTF2, NAPRT, TMEM260, ITCH, DNAJB11,
SRI, PGA3, F11R, ASB7, CR2, REG3G, FAM89B, ZSWIM4, ABCB4, ODR4, PSME1, CASP4, TEX264, VCPIP1, BBX, FLNA, HGFAC, SLC17A9, NSMF, ATP13A3, POLRMT, CCKAR, SAE1, CLCA1, ACY3,
SMARCAL1, CXCL5, THRA, IGF1, FHOD1, SLC2A4RG, PILRA, ABHD2, EHMT2, PEPD, FABP6, STX12, MTDH, FOS, EEF2, MACO1, TXLNG, GSN, NR2F2, PITPNM3, ARCN1, FAM3A, SYVN1, EPHB1, BST2,
ARHGAP24, ADM, SLC9A3, DTD1, RBMX2, ATP6V1C1, CHST7, CRIPT, PLAA, ARHGDIB, GAB3, NAA38, FMO4, WASHC2C, TAX1BP1, IGFBP1, RSAD1, PIMREG, TRMT112, MYO9A, CCNY, EDC3, KLHDC2, NDRG1, TRAPPC14,
ANXA9, CTSA, RRAGC, LILRB4, XPO1, SLC2A13, TSEN34, TTC21A, SCNN1A, HTRA2, ZKSCAN1, EEF1AKMT3, PPP1R11, PCSK7, LAIR1, CARMIL2, DUSP19, ANKS4B, ARHGEF1, DNASE2, RBM12B, GP9, CTHRC1, ECHDC2, ACBD3,
POLK, CEP63, ACOD1, PTPN9, NEFH, NPPC, ZC3H14, RAB11FIP5, GKN2, GYPC, NPEPPS, FOXI1, RAB22A, RNASE2, QPCT, USP14, SLC17A1, AZIN2, DYNC1LI1, MAPRE1, PLG, TF, KRABD5, PNPLA1, CCNB1IP1,
HDAC2, MRPS9, GATB, AKAP9, TMEM204, ODF2, TMPRSS2, MSLN, FRMD6, ACTR6, CPB1, SMAD2, FA2H, MEPCE, BCAS4, GDF2, TMED6, PCMT1, RPL18, CLK4, DENND4A, CDC40, ZCCHC3, DVL3, ACADSB,
RINT1, IDS, ARB2A, RPL13A, PKNOX1, EMP1, VSIG2, TENT2, NOP16, ZBTB3, SEH1L, RNF8, RTN1, CSTF2, AQP9, RABL3, SEC11A, SKAP2, NAA50, RFFL, RDH12, PCF11, RPS2, ACTG2, ING3,
FUT6, ARHGAP26, ETV4, NDUFV2, LPCAT1, TMLHE, TRPV2, ZNHIT2, SFPQ, SAFB2, TYW2, HINT1, NCAM1, MEST, YWHAH, EXOSC9, MAP3K7, OMA1, SPATS2L, MUC4, GNB2, KDM5A, SRRT, CISH, SELENOT,
RHBG, ORC3, GMFB, OTUB1, SLU7, SLC25A21, TOM1, ZNF446, VARS1, FGL2, DES, BCL2L2, PRPF3, ALDH3B1, TRMT11, AP1S2, OGFR, MFGE8, PBX3, DGCR8, AKR1E2, H1-10, ZNF250, IFIT3, SLC22A5,
TCEANC, IL1RAPL2, IL22RA1, MYO6, PI4KA, SHBG, LUM, NOS1AP, PCGF6, CRTAP, SLC13A5, AQP8, TMX1, MAPRE3, MIGA2, EEF1B2, KIF13B, HSPE1, XYLT2, SLC1A2, MT1F, TEDC1, DAAM2, PGA5, SDK1,
VPS35L, SCTR, ZNF335, CYP27A1, PCNX2, SPAG16, PDXDC1, RUVBL2, KCNQ1, STMN3, BCL9L, DHRS7, PRNP, DTX3L, BAG1, DYNLRB2, NID2, NUP210, HES4, NUP155, SRSF1, UGGT1, RPS20, GSTK1, OAT,
FIP1L1, SUMO1, ELAPOR2, SBNO2, ANKRD50, HSD17B4, HIP1, MMAA, PRPF6, PPWD1, OGDH, XYLB, IL17RC, CDC37L1, MCTP2, SNX3, UPK3A, TPD52, CYP7A1, SH3BP5, AGTR2, HSD17B10, PARP15, GPR75-ASB3, EHBP1L1,
EFHC2, EAPP, SH3RF3, UBP1, PKN2, DZIP3, GNAI3, SMAD1, CENPQ, TBC1D31, ELOC, SAXO2, PPIP5K1, AUTS2, MICU2, PEX5L, MANF, CXCL6, ATP5F1D, WDFY4, M6PR, COPS7A, SUPT20H, CPSF1, PROZ,
TEC, TPGS1, PTGR2, NAA20, FNDC3A, POLR1D, ARHGAP31, SCFD1, PPP1R21, NMRK2, EHD3, MIOX, FAM110A, PSG6, RP1L1, LZIC, BUB3, SLIRP, PSMF1, SUGT1, RETREG3, DMD, RSF1, PTGES2, MUC13,
CMAS, MOCS1, CDKN2C, XXYLT1, LYRM4, PSMB7, PSMC6, KANSL1, DKC1, LAMTOR1, INVS, MAP3K20, ITSN2, TPRA1, VPS4A, KCNJ1, SVEP1, PFKP, PLEKHM2, UPK2, NLN, PRRC2A, F13A1, ZNF343, HLX,
DTNBP1, COMMD3, PSD3, PDIA2, PDE4DIP, PSMD12, TBL1XR1, RPAP1, TNRC6C, LRRCC1, DNA2, SLC39A7, SMYD3, ANKRD49, MB21D2, BCL2L12, AMOTL2, TRIQK, TRMT1L, PSMB9, GALNT10, INF2, S100A12, PDZRN4, SEPTIN9,
SPTA1, EIF3H, SRXN1, BRAF, FLRT3, PBX2, FECH, RPS29, IGSF8, SLCO4A1, ALDH6A1, JOSD1, ADAMDEC1, TMEM267, GNPNAT1, SPATA7, PORCN, EXPH5, DMRTA1, CLDN15, PHF3, LAMTOR2, MAP3K5, RPRD2, GGT7,
EMP3, TMEM214, TMEM53, LZTS1, DDX17, ACTG1, COBL, DOCK9, IRF4, MFN1, BLVRA, ADNP, SDHB, SULT2A1, RNF135, UBL5, UBAP1, CD79B, CYB5R1, RPTOR, PLA2G5, RASA4, SLC6A12, SDC4, CAP1,
SH2D1B, PLEKHO2, ATRX, FITM1, ZNF655, NEK2, EFHD1, SF3B1, GRIK4, SLC11A2, FSTL1, CCNL2, UQCRFS1, TIMM17A, GPR87, BBS9, FAM171A1, LPCAT2, LOC102724560, IKBIP, SF3A3, PHKB, NDUFAF7, SGCB, ADGRA3,
NRG4, TPD52L2, QSOX1, UCKL1, USP8, MSL3, UVRAG, TAOK1, VAC14, ACOT13, PRPF38A, CKAP5, BAG3, PNPO, NFKB2, DGLUCY, BET1, GAS2, NANOS3, KIF21A, MICB, REC8, TSPAN13, DHX16, MIB1,
DMRT3, PRDX5, BMPR2, B4GALT4, IGSF9, MECOM, CACNA2D1, SLC6A18, DISP1, NUDT9, HDAC1, APOA1, PSMD3, RORC, IFI16, DPP9, COL6A6, AASDHPPT, CRELD1, FAU, FUCA2, CDK18, SBF2, TMED9, KNDC1,
ZNF22, APLF, ZNF521, MPG, SLC9A1, HEPACAM, MS4A6E, BCL9, DCAF16, ACTRT3, THYN1, PARP4, RANGAP1, BMF, REXO1, PMP22, CLEC18A, BCKDHB, ATF4, SIPA1, DYNC2I1, SNRPE, SLC22A23, UBASH3B, CAPN13,
PPP1R15B, PLBD1, TPST2, SVIL, THBS1, MAPK8IP3, DEFA1B, CYP2A6, TPM2, TRAPPC11, STMN1, BCAP31, ARHGAP23, VPS50, FBXL20, PROM1, AKIP1, CLCC1, EMC2, CENPV, PSMA1, PCYT1A, LEO1, GCDH, IFI30,
IMPA1, VPS13D, LBHD1, ADCY9, SCAMP3, AKNA, KHNYN, CRLF3, ICE2, FGFR1OP2, IFNLR1, PRPF40A, INHBE, AIDA, PSMB2, HDAC11, RAD21, NOX5, PLOD3, FZR1, RFLNB, GIT2, EIF4G2, HLA-C, OTUD5,
CD276, PLEKHB2, SLC25A19, STX16, PDZK1IP1, LDHD, SLC19A1, SERPINB5, PPIL2, METTL13, BIRC6, PPIP5K2, LGALS1, CIAPIN1, LMNB1, ANXA8L1, NDUFA12, ICA1, IL7, SLC25A5, RNASE3, KCTD11, GTF3C1, ZNF638, CACYBP,
CTSS, CCNT2, LEAP2, NECAP1, CXCR3, PDE10A, KHK, PGAM4, ANKRD13A, CNKSR2, ANKMY2, MTOR, NFATC2, RBM7, EVPLL, PPL, RPS19, B4GALT7, KLF11, KLF13, RUBCN, AURKAIP1, TSC22D4, SUMF2, MTMR10,
USP5, BCO1, NDUFS1, HUS1, WDR26, ZRANB2, DDX19B, GMEB2, EPB41L1, NT5C3A, HOMER1, RPS5, RBSN, MAP7D1, RELA, FAF2, TXNL1, SUOX, EPN2, AKT2, PDIA4, CAB39, CD151, PQBP1, NARS1,
NDUFS5, HEXIM2, MS4A6A, ANKRD13C, RAB39B, HDAC8, NXT2, IL32, ANXA5, ZFYVE9, GPR180, SSX4, DLC1, PPP1CC, DYRK1A, TAGLN3, HARBI1, BAZ1B, PLEKHG5, RAPGEF3, MAPK7, PFKL, MMP21, SLC31A1, CYP51A1,
BOLA3, MEP1B, CMIP, CDK11B, APPL1, HSP90AB1, ASB4, PARD3, CASP10, CD248, SRP9, STK17A, MKRN2, PARD6A, ZC4H2, PLPP5, MTARC1, PLCG2, CMTM3, PEX11G, DNMT3B, ATP5MC1, MORF4L1, TPK1, CHD4,
HNRNPA0, WWOX, TCEA2, KNOP1, ATPSCKMT, ALDH18A1, PCYT2, MACF1, NUDCD2, UBE2W, UPF1, LRRC8A, SUGP1, TMEM11, DDC, ASGR2, DNAJB9, FYRD1, CEP57L1, MAOA, CTNND1, TRABD2A, BIN1, STOML1, PDLIM4,
REPS1, CSTA, RGS14, CNGA1, HSDL2, DEDD, WRNIP1, ALDOC, FOXK2, ISG15, NPIPB3, MKNK2, PRDX3, MEAK7, POMGNT1, SLC25A22, PLAAT4, RHAG, ALS2, PSMD1, SEPTIN1, CCDC106, HSP90B1, PELP1, HDGF,
TOR1AIP1, PON1, MRPL49, VPS72, PEG3, CCNL1, FCN2, HNRNPM, DAPP1, TP53, YY1AP1, CCNO, PCDH18, ATG9A, CEP76, CHURC1-FNTB, SLC25A45, PCLAF, PTPN11, S100A8, SLFN13, BECN1, SCML4, SESN2, CACNB2,
CEBPA, SLC5A12, TCIM, PTGR1, HMBS, DUS2, PLS3, PRKCB, SPINK1, SLC2A5, IFIT1, RORA, TSPAN3, SF3A1, PFN1, VWA8, GRIPAP1, CHST12, TGM1, APRT, ECSIT, SPIC, ACOT2, POLD4, YY1,
SMC6, RMDN3, SYCP2, TRMO, SLC16A9, DDX1, MARCOL, SLC13A2, RPS21, DOCK7, TBC1D7, ACAA1, PPY, SLC43A3, TRIM25, SPINK7, SLC6A4, VCL, ARHGAP15, SLC37A4, INHBC, PTGDS, BANK1, RRAS2, VPS4B,
MAGEA12, CYRIA, GJB1, DCP1B, ATAD2B, ARFGEF1, DOT1L, FANCG, AKAP5, LYVE1, SH3PXD2A, CETP, CCDC91, MYT1, HIF3A, PLIN4, OLFM4, GLRX2, AKR1C3, FOXRED2, ZNF17, CLIC4, GAS1, BTNL8, MT2A,
WDR83, OPRD1, LSM4, ATG2A, AKR7A3, PCCB, HTATSF1, ARHGAP1, ARMC6, PGGT1B, SDC2, CERT1, KRTCAP2, ZNF488, ZDHHC2, TBKBP1, CASK, MAPKAPK3, PAQR7, GK, SLC16A5, POU5F1B, TYRP1, ZFC3H1, VPREB3,
WDR11, ANXA7, EIF2S1, MOGAT2, NKAP, ADGRL2, FPR1, THAP1, DLGAP4, EIF2A, CCDC9, PPM1K, TRPC4, MIDEAS, CD4, GON4L, PCYOX1, CALCOCO2, UBE2E1, RGL3, SCARF1, MIPEP, RARG, SOAT1, RERGL,
GRINA, DNAJA2, TPM3, EPDR1, HACL2, RECQL5, RARS1, HCFC1, UXT, PMEL, IRF3, RBBP9, CELF1, NAP1L1, METAP2, CALM3, TACO1, KRT5, MSRA, GIMAP1, DBNDD1, GDE1, OGG1, GALE, ETFB,
FRMD3, ARHGEF17, POU5F1, GEMIN8, PRELID1, BCLAF1, SOD2, FGB, NIBAN1, IMPACT, PROCR, MYO1A, NOP58, FUT3, TMEM184A, PAAF1, TFAP2C, PSMC3, MESD, NCR3, AMER1, ABI3BP, ARL6IP6, SH3BP2, C1R
